Gene list: heart valve disease
Species: Homo sapiens
Database: Harmonizome dataset DISEASES Text-mining Gene-Disease Association Evidence Scores
Description: A heart disease involving one or more of the four valves of the heart (the aortic and mitral valves on the left and the pulmonary and tricuspid valves on the right). (Human Disease Ontology, DOID_4079)
Set type: disease
Association: gene-disease associations from automated text-mining of biomedical literature
Measurement: association by text-mining

Genes (725):
ELN, FBN1, PDLIM1, NPPA, OPN3, ACE, PDZK1IP1, NOTCH1, NPPB, PTPN11, EFS, CRP, VWF, FBN2, TNNI3, WRNIP1, AVL9, SPP1, CPB1, BMP2, JAG1, PPBP, CNMD, TNXB, TNXA,
GTF2IRD1, REN, GTF2I, RUNX2, B3GAT3, SSX2IP, WDR20, DNAH8, COL5A2, SOS1, SERPINC1, MMP2, TBX1, MGAM, CMA1, HGD, TNNT2, LAX1, PLN, UBR5, SLC35B2, GATA4, FYRD1, GATA5, MMP9,
SLC6A1, LIMK1, PAPPA, ALB, DCN, MMP1, TGFBR1, HEY2, MGP, TNMD, CS, SSNA1, SELP, TGFB1, F2, PSMA1, FUT2, ELP1, FLNA, GJA5, BGN, SPTBN1, PF4, SH3PXD2B, TIMP1,
ALPL, ETV3, NOS3, ALPG, ALPP, OR3A1, BLVRA, COL11A1, PLAT, FN1, YME1L1, MYH6, CYREN, HP, AHSG, ADRB1, F3, HPR, EXTL3, MSTO1, DHDH, PKD1, PRB3, SLC20A1, EDN1,
CALN1, NELFA, STK25, TBX5, TRAT1, HBA2, DUOXA1, TGFBR2, MAP2K2, CA5B, PKD1P6, FBLN1, TNFRSF11B, ACYP1, STK3, IGLV2-8, SLC6A11, CNTN3, COL3A1, TUBGCP4, LATS2, ICAM1, AGTR1, IGLV5-48, BGLAP,
HBA1, TIMP2, NFATC4, IGLV9-49, MYL2, GALNS, LDLR, TNC, APOB, NAA60, SHOC2, ABCC6, IL6, IGLV2-14, HAND2, SMAD2, SOX9, PIK3C2A, SLC38A4, PTPRN2, STK26, AKT1, COL5A3, IDS, MON1A,
THRB, PRAC1, NPPC, ACYP2, BMP4, ACP6, SLN, RERE, GLS, PRRC2A, MDH2, CYP2A13, MYL12B, TTN, MYRF, HEY1, TIMP4, NF1, MDH1, LTBP3, LUM, COX5A, ATP2A2, TPM1, AGT,
ADO, TNF, ADM, F8, TAMALIN, PGRMC1, PRPSAP1, PTGDR, DLG3, CD68, VMAC, HRAS, HOPX, HGS, DYNLRB1, LTBP2, BAGE2, GJA1, GIN1, FBLN5, GALNT13, TSHR, F10, CPLX4, COL2A1,
TRPS1, SLK, MVD, PFKM, GCNT2, VCAM1, MLX, VCAN, HLA-DOB, SP7, ENPP1, PRKAB2, CILK1, MAP2K1, APOC4, VKORC1, CD59, PTCH1, HIRA, CLTCL1, BUD23, NSUN5, IRF6, KCNA5, APOE,
PIR, PTER, FMOD, PTH, PKN2, DSE, RGS18, IGLV1-36, GLS2, TLR4, KCNN1, GALNT15, ITGB1BP2, ROM1, IDUA, BCL7B, CA2, KCNJ13, PCLAF, APOA1, CITED2, PHF12, GATA6, GNB1, ESPN,
CCN2, MMP3, C1D, ALYREF, NDUFS2, GAPDH, MLC1, IGF1, CD34, PLAC8, CD79A, GRB2, TBL2, PPT1, SRR, CTSS, PCDH8, SLC1A5, MRAP, ENO3, COG2, SERPINF2, LRP5, GFPT2, MPG,
CROCC, LRSAM1, VCX, KNG1, ZNF74, IGLV1-47, MMP14, SIRPA, TRIM25, LSR, F7, GH2, PKHD1, S100A5, MPIG6B, IGLV3-10, PEX12, VCX2, AVPR2, CKM, VEGFA, SMAD3, LOX, TGFB2, KLF10,
SLC50A1, HPD, MYSM1, INS, MSX2, CYP21A2, RFX1, TGM4, FGF1, MB, IBSP, SLC6A2, OBSCN, VCX3B, S100A9, BANF1, MECOM, CCL2, EVC, SLC6A7, ITGA2B, JUN, MYH7, MSX1, NEBL,
FOXO4, ACTA2, RPS2, VCX3A, F5, BAZ1B, FAT3, IL10, POU2F3, NFAT5, SELE, ZMYM3, GUSB, OR10K2, CRCP, ACKR3, MMP25, ITPR3, MTHFR, RNF112, RCAN1, CST3, CXCL8, ACOT13, CHAT,
EHD1, SNAPIN, PRTN3, RFX6, COL1A2, SERPINE1, CDH11, MTTP, CTF1, HSPD1, PER3, BMP2K, TLR2, SLC17A5, KMT2A, BAMBI, CALCA, GSR, GALNT2, EMILIN1, JARID2, APLNR, ADORA2A, NFATC1, DNTT,
ADSL, RDX, WNT3A, XYLT2, NANP, ERAS, TNFRSF18, JPH2, NR3C2, MYOM2, PKD2, ATP2C1, APOH, MPP3, VARS1, CYP2A6, KLF15, BBS2, TPH1, NAAA, LEFTY1, LSS, MTHFD1L, STAB2, BCL7A,
GOT2, IVD, HMGCR, MMP13, ADCY2, AVP, ITPR1, MAPK3, SDF4, CCNDBP1, COL1A1, SLC6A4, DSC3, ASXL1, ADRB2, RAB27A, SRSF2, LY96, TIMP3, SMAD9, PON1, NPY, OR10T2, NDUFA5, ADAMTS13,
PAAF1, TTR, PER1, SEMA6A, CT45A1, SLC7A11, SRGAP3, CTSV, CASQ2, HLA-B, MAPT, OGN, ACTN1, FBL, ZIC3, SRC, NOX4, KLHL17, NPHS2, MAP9, HES5, SRI, TNFRSF14, SLC25A16, LACTB,
LY6E, SLC30A2, NKX2-5, TBX2, BIN2, AUTS2, AURKAIP1, BMPR1A, RER1, LEMD3, VPS13D, CDK11A, RBM41, OXTR, HMGA2, ATF2, GAB1, ELOVL6, LIMS1, THBD, CNTN4, EFNA5, UTS2, AMT, ZFPM2,
RING1, FXYD1, ADD3, GGCX, HAND1, PTF1A, MINK1, PTCH2, SPRED1, CLIC1, EDN3, PLIN1, INSC, DCPS, CTAG2, NRAS, COL5A1, PTGIR, PRIMA1, IL31RA, HIP1, CXCL6, INVS, CKB, ACKR5,
HLA-E, SLC6A15, PICALM, PIK3R1, MAP6, FUT3, ARR3, NOTO, TBX3, ANGPT2, ROBO4, KRAS, PDP1, FLT4, BCO1, FMN1, COL6A2, BRAF, GRHL1, ONECUT3, MT-ATP8, GLG1, TTC34, HLA-DMA, RNF34,
CYGB, AFG2A, CPSF4, ZNF185, PMM2, CSPG4, UBAP1, SLC3A2, LINGO1, KRT84, LDHA, PHB2, RAD23B, HLA-DQA1, KLK15, IL17C, HSPB8, SCN5A, SLC8A1, COL18A1, POLB, PRAMEF6, USO1, NOVA2, DKK3,
IGFBP3, TFAP2C, JAG2, TPTE, UBA52, PLTP, ZFYVE9, KCNJ2, DLX5, MUS81, ATP2A3, FBLL1, C1orf174, CORIN, NOCT, HSPA9, TBX20, CASQ1, LIN7A, ARHGEF16, PEPD, DCT, TXNIP, AK2, SFRP2,
SPARC, ANXA7, CYP2C8, CAPN2, FAM131C, WIPF2, HTN3, RELB, ANO1, AMD1, CXCL16, SULT2B1, RRM2, RYR2, FOXC1, LDHC, BMF, PDE3A, IL33R, CYLD, DECR1, IFI44, FBLN2, BCL9, ADAMTS4,
TKT, NCBP1, TAS1R1, MYBPC3, POR, RSPO1, SERPINB6, PLG, TNFSF11, PNKD, PAFAH1B1, A1BG, TMEM245, PERP, MYO7A, EFEMP2, ACVRL1, AGER, LPA, HLA-DPB1, PTPRF, OGA, PEX10, RUNX1T1, CUTA,
ADORA2B, FOS, EPHA2, MAPK9, BMPR2, KCNK2, SALL1, AXL, OSCAR, ZKSCAN7, ABO, PROM1, AATF, HTR1A, PTPA, MLXIPL, GRK2, MASP1, RHOF, NOS1, GYPA, NPR3, MMD, GP2, MEFV,
ACVR1, MASP2, FTL, MAP1LC3B, FTH1, MAF, MRI1, MARS1, FGFR1, LMNA, DYNLT1, CA8, IGLL5, TCN2, MIXL1, ENPEP, FGB, POMT2, NDUFB9, SCG5, TOB1, FAT1, BCHE, ATP6AP2, SLC22A5,
HCN4, SMPD1, KLF6, AAAS, EVL, MTDH, PCSK9, GPANK1, TBK1, CLEC3B, WNT3, ACTC1, PTK2, THBS4, UST, KCNA2, PDS5B, ASPSCR1, GRIA3, SST, HAPLN1, INA, POMT1, VAV1, KCNQ1,
RRM1, DAND5, MYL3, PHGDH, TERF2, MYC, PRKAG2, CHGA, MCAM, FLT1, CABIN1, POMGNT1, HYAL1, ADAM17, GDF15, CAMK2G, CX3CL1, VCP, WEE1, JUNB, GJC1, TNFRSF4, TRIM21, NPC1L1, IL18
